GW301789X
Homo sapiens, DSigDB

Evidence: kinase inhibitor profiling, GSK panel

Targets (1):
- MAPK3 (mitogen-activated protein kinase 3): 6.73% of control activity at 0.1uM
